GO term: kainate selective glutamate receptor complex
Species: Rattus norvegicus
Database: Gene Ontology annotations
Description: An assembly of four or five subunits which form a structure with an extracellular N-terminus and a large loop that together form the ligand binding domain. The C-terminus is intracellular. The ionotropic glutamate receptor complex itself acts as a ligand gated ion channel; on binding glutamate, charged ions pass through a channel in the center of the receptor complex. Kainate receptors are multimeric assemblies of GluK1-3 (also called GluR5-7), GluK4 (KA1) and GluK5 (KA2) subunits.
Identifier: GO:0032983
Parent terms: is a ionotropic glutamate receptor complex; is a potassium channel complex; is a sodium channel complex
Aspect: cellular component
Evidence codes: IBA biological aspect of ancestor; IDA direct assay; IEA electronic annotation; IPI physical interaction; ISO sequence orthology

Genes annotated directly (6):
- Gria4 (glutamate ionotropic receptor AMPA type subunit 4): part of, IDA PMID:20107073
- Grik1 (glutamate ionotropic receptor kainate type subunit 1): part of, IPI PMID:34706237; IBA; IEA; ISO
- Grik3 (glutamate ionotropic receptor kainate type subunit 3): part of, IPI PMID:22425692; IPI PMID:34706237; IBA; IEA
- Grik5 (glutamate ionotropic receptor kainate type subunit 5): part of, IPI PMID:21791290; IPI PMID:34706237; IBA; ISO
- Grik4 (glutamate ionotropic receptor kainate type subunit 4): part of, IBA; ISO
- Grik2 (glutamate ionotropic receptor kainate type subunit 2): part of, IPI PMID:21791290; IPI PMID:27580033; IPI PMID:34706237; IBA; 2 more
